Phenprocoumon Action Pathway
Mus musculus, PathWhiz, Enrichment Map gene sets

Identifier: PW000314
Note: members projected from human orthologs

Genes (20):
- Vkorc1 (vitamin K epoxide reductase complex, subunit 1)
- F8 (coagulation factor VIII)
- Fgb (fibrinogen beta chain)
- F12 (coagulation factor XII (Hageman factor))
- Fgg (fibrinogen gamma chain)
- F13b (coagulation factor XIII, beta subunit)
- F5 (coagulation factor V)
- Klkb1 (kallikrein B, plasma 1)
- F3 (coagulation factor III, tissue factor)
- Col1a1 (collagen, type I, alpha 1)
- F7 (coagulation factor VII)
- Plat (plasminogen activator, tissue)
- Ggcx (gamma-glutamyl carboxylase)
- F10 (coagulation factor X)
- Fga (fibrinogen alpha chain)
- F11 (coagulation factor XI)
- F9 (coagulation factor IX)
- F2 (coagulation factor II)
- F13a1 (coagulation factor XIII, A1 subunit)
- Plg (plasminogen)
